GO term: adenyl-nucleotide exchange factor activity
Species: Canis lupus familiaris
Database: Gene Ontology annotations
Description: Binds to and stimulates the hydrolysis and exchange of adenyl nucleotides by other proteins.
Identifier: GO:0000774
Parent terms: is a ATPase regulator activity
Aspect: molecular function
Evidence codes: IBA biological aspect of ancestor; IEA electronic annotation

Genes annotated directly (12):
- A0A8I3MUC0: enables, IEA; IBA
- BAG1 (BAG cochaperone 1): enables, IBA; IEA
- BAG2 (BAG cochaperone 2): enables, IEA; IBA
- BAG3 (BAG cochaperone 3): enables, IEA
- BAG5 (BAG cochaperone 5): enables, IBA; IEA
- GRPEL1 (GrpE like 1, mitochondrial): enables, IEA; IBA
- HSPA4 (heat shock protein family A (Hsp70) member 4): enables, IBA
- HSPA4L (heat shock protein family A (Hsp70) member 4 like): enables, IBA
- HSPBP1 (HSPA (Hsp70) binding protein 1): enables, IEA
- HSPH1 (heat shock protein family H (Hsp110) member 1): enables, IBA; IEA
- HYOU1 (hypoxia up-regulated 1): enables, IBA
- SIL1 (SIL1 nucleotide exchange factor): enables, IEA
